Organism: Homo sapiens
Source: Enrichr library Rummagene kinases
Set type: gene sets mined from supplementary tables of open-access papers
Resource: https://rummagene.com/

Genes (38):
FTL, KEAP1, HMOX1, CAT, LPL, CUL3, FTH1, SQSTM1, SLC7A11, GSTM3, IDH1, TXN, NQO1, GPX1, SLC48A1, PRDX1, TXNRD2, YAF2, TKT, RXRA, GPX4, ABCB6, ABCC5, SRXN1, BLVRB,
ABCC1, SOD1, GSTM2, SLC44A3, NFE2L2, TXNRD1, HES1, PRDX2, PRDX4, PRDX3, SOD2, G6PD, GCLC

Set: PMC4367834-12864 2014 6889 MOESM9 ESM.xlsx-Network ROS-Unnamed 1 ROS1
Study: PMC4367834
